Organism: Homo sapiens
Source: DisGeNET, all sources
Class: Finding

Score 0.1 to 0.3 (9):
- BMPR1B (bone morphogenetic protein receptor type 1B)
- FLNA (filamin A)
- FLNB (filamin B)
- TBX15 (T-box transcription factor 15)
- WNT7A (Wnt family member 7A)
- GDF5 (growth differentiation factor 5)
- RBM8A (RNA binding motif protein 8A)
- LMBR1 (limb development membrane protein 1)
- AMER1 (APC membrane recruitment protein 1)

Disease: Fibular aplasia
UMLS: C1836186
